Organism: Mus musculus
Source: MSigDB 2026.2.Mm, Mammalian Phenotype Ontology

Members (5):
- Fan1 (FANCD2/FANCI-associated nuclease 1)
- Grn (granulin)
- Ada (adenosine deaminase)
- Dguok (deoxyguanosine kinase)
- Ercc4 (excision repair cross-complementing rodent repair deficiency, complementation group 4)

Gene list: MP_INCREASED_HEPATOCYTE_KARYOMEGALY
an increase in the number or proportion of liver cells with enlarged nuclei
Exact source: MP:0020427
